# adult serotonergic LP2 neuron

Organism: Drosophila melanogaster
Source: Alliance of Genome Resources curated wild-type expression

Serotonergic LP neuron whose cell body is located in the optic peduncle, adjacent to the medulla layer. These cells are born during metamorphosis. There are approximately nine neurons in this cluster.

Genes expressed here (4):
- ple (pale): (adult stage, in situ reporter) PMID:27936023
- SerT (Serotonin transporter): (adult stage, RNA in situ) PMID:21314480
- Trhn (Tryptophan hydroxylase neuronal): (adult stage, in situ reporter) PMID:20520823; (adult stage, in situ reporter) PMID:27936023; 1 more
- Vmat (Vesicular monoamine transporter): (pharate adult stage, immunohistochemistry) PMID:16189511

Identifier: FBbt:00007341
Parent terms: is a serotonergic LP neuron; is a adult serotonergic neuron; is a adult CNS neuron
